microRNA set: GGUCGUA
Species: Gallus gallus
Database: miEAA, miRBase Seed family mature

microRNAs (1):
- gga-miR-489-5p
